# Isolated congenital megalocornea ORPHA:91489

Organism: Homo sapiens
Source: Enrichr library Orphanet Augmented 2021
Set type: genes associated with a disease
Resource: http://www.orphadata.org/

Genes (101):
DOK5 PDGFRA DENND2A DPYSL3 TLN2 RNF180 FAM13C NLGN1 ID4 FAT3 NLGN4X CADM3 PLPPR4 CNTFR ANGPTL2 PREX2 IGFBP5 SFRP1 GALNT17 COL11A1 PTPRD RNF150 PRKG1 BOC ADGRB3
THY1 LHFPL6 LDB2 TCEAL7 ZNF423 PDGFRB SPARCL1 RCAN2 FBN1 CHRDL1 CACNA2D1 DAAM2 ADAM33 ADGRL2 DCLK1 TSPAN11 PABPC5 ADGRL3 CDR1 SEMA6D ADAMTSL1 CDO1 NTM GUCY1A2 LSAMP
KCNT2 GFRA1 EDNRB COL14A1 JAM2 RASL12 CDH11 SLIT3 NTRK2 SFRP2 RUNX1T1 CSRNP3 PDZRN3 MFAP4 FRZB EDIL3 LRCH2 PCDH18 PDE1C TMEM47 GAP43 LMOD1 ANK2 NFASC ATP1A2
PPFIA2 PTN GPC6 MAP1B NOVA1 SORBS1 KCNIP1 ISLR CXCL12 CPE TMEM132C PLP1 PDZRN4 TRIL ADCYAP1R1 LRFN5 RAMP2 FBXL7 SLIT2 GJA1 CRMP1 CRYAB EFS PRRX1 MMP16
ZNF521
